Organism: Homo sapiens
Source: Enrichr library Jensen DISEASES
Set type: genes associated with a disease
Resource: http://diseases.jensenlab.org/

Genes (18):
- RASA1 (RAS p21 protein activator 1)
- SOX18 (SRY-box transcription factor 18)
- AFP (alpha fetoprotein)
- OR2AG1 (olfactory receptor family 2 subfamily AG member 1)
- RLBP1 (retinaldehyde binding protein 1)
- BAK1 (BCL2 antagonist/killer 1)
- TRIM21 (tripartite motif containing 21)
- RCN3 (reticulocalbin 3)
- CENPS (centromere protein S)
- GDF2 (growth differentiation factor 2)
- SMAD4 (SMAD family member 4)
- EXOSC10 (exosome component 10)
- ATM (ATM serine/threonine kinase)
- BMPR2 (bone morphogenetic protein receptor type 2)
- TPPP2 (tubulin polymerization promoting protein family member 2)
- ACVRL1 (activin A receptor like type 1)
- ENG (endoglin)
- TMEM100 (transmembrane protein 100)

Gene set: Telangiectasis
